Organism: Homo sapiens
Source: miEAA, NPInter mature

microRNAs (17):
- hsa-miR-944
- hsa-miR-452-3p
- hsa-miR-942-5p
- hsa-miR-876-3p
- hsa-miR-2053
- hsa-miR-4330
- hsa-miR-513c-5p
- hsa-miR-514b-3p
- hsa-miR-569
- hsa-miR-126-3p
- hsa-miR-2117
- hsa-miR-362-3p
- hsa-miR-888-3p
- hsa-miR-140-3p
- hsa-miR-500b-5p
- hsa-miR-141-3p
- hsa-miR-493-3p

microRNA set: DGCR10
